Organism: Homo sapiens
Source: GTRD 20.06 (part 6 of 11)
Method: at least one ChIP-seq meta-cluster of the factor in the promoter, -1000 to +100 bp from the transcription start site

Bound genes, continued:
GRWD1 ENSG00000217195 RFC5 LINC01924 RAB11B-AS1 PDPR RPS2P55 DHRS4-AS1 ENSG00000206145 SLC45A1 ENSG00000224431 SAMD13 CDC50B SERTAD2 EXTL2 DUSP11 AC008895.1 LOC107984195 LINC03048 ENSG00000233183 NDUFB1 SNORA17A ENSG00000204403 LOC124905134 ENSG00000231471
AC025437.4 CREB3L2 MUC13 AL928921.1 ARHGEF15 FANK1-AS1 AC010503.1 WHRN FAM124B ZNF583 GOLGA3 EXOSC5 AC080075.1 ENSG00000271727 NUF2 DMGDH ENSG00000270993 EEF1AKMT2 ENSG00000223716 PRR14 ENSG00000166272 CHCHD2 KDSR NOTCH3 ST20
MIR410 ENSG00000257545 ABCF2 NYX MIR1911 OSBPL9 ENSG00000232599 NHLRC4 ZNF268 CWC27 DDX24 NMNAT2 EN2 RNU6-712P RRAS LINC03084 ENSG00000229840 DDC RAMP2-AS1 FBXL4 CEPT1 RHOH ENSG00000237655 H2BC9 HSH2D
AC108488.2 GMPPA ENSG00000233825 OVGP1 AC021016.3 ENSG00000254979 ENSG00000283511 UBXN10 LIN52 ENSG00000270110 STK35 AC008686.1 RPS5P6 CASP9 WWOX TSSC2 AC079226.1 ENSG00000226900 ATP5MC2 RNU2-70P SNAPC3 AC092611.2 ENSG00000239801 PEX26 RPSAP61
ENSG00000213025 UIMC1 MTCO1P44 TSPAN4 IMP4 SMIM23 ENSG00000237436 TIMM23B NIP7 NKIRAS1 FZD4-DT STEAP1B-AS1 CR936218.1 HECW2-AS1 ZKSCAN8 HSPE1-MOB4 AC113192.3 PPP1R14C NQO1-DT MKKS MRPS22 AC064805.1 ENSG00000260702 ENSG00000225585 COL5A2
SPAG17 ANKRD65 ENSG00000226522 CTU2 SKP1 SPATA13-AS1 ENSG00000281079 MIR4487 CUTA ENSG00000230021 MIR1250 TPR AC007228.1 RNU6-985P ENSG00000240063 ENSG00000229407 SYT14 DCST1 POU6F2-AS1 RCSD1 RTN1 FHIT EPGN AFF1 ENSG00000283108
SULT4A1 LOC124900442 KLHL40 TOP6BL NLRP1 RALGAPA2 EIF1AD LINC01273 AC254629.1 FCN2 GTF3C6P3 ENSG00000231822 ENSG00000197536 ATE1 ENSG00000276763 TYK2 TFPT ENSG00000267241 SLC66A3 CPNE1 ATOSA TMEM179B ALG1L2 SCN8A TTC13
AC091564.2 TRAPPC2L ZNF320 KLHL22 ENSG00000242736 PRPSAP1 CRYGN TRIML1 CCR6 TMEM200A ENSG00000258048 FBN2 ENSG00000280407 ARHGDIA CTSF NFKBIL1 MIR4492 OGT MIR759 LINC02583 POLD2 NCK1 AP003555.1 ENSG00000257570 UXS1
DAG1 AC090970.2 DUOX1 AC091917.3 HGFAC TELO2 KIAA0513 TCAIM AL365330.1 GHITM ENSG00000232342 ELL3 ENSG00000266527 TRIL APOL4 CMPK2 LY86 RXRB MATCAP2 ENSG00000247853 VPS13A TRHR MAGEH1 TPT1 ZNF546
STXBP5-AS1 ENSG00000278287 KAT7 CDCA4 Z97205.1 APPL1 TMC7 ENSG00000254853 TTLL12 SH3BP1 LYSMD4 SIDT2 LINC01270 NFIX NAA15 TRIM23 TUBB6 KBTBD7 ENSG00000244641 RNA5SP525 RPS17P6 RPL26 DLK1 LRRC73 C17orf107
SPOP ENSG00000271257 MIR26B RPLP0 HMGB1P43 DOCK8-AS1 ENSG00000250698 SORCS3-AS1 SMYD3 IGF2BP2-AS1 CYP27A1 C19orf25 LINC01762 EIF4B ENSG00000215838 PTPRN MANBA CDK5 MPO MIR4271 RPS11P1 DNAJB5-DT AVPI1 NUDT16L1 ENSG00000256664
TAGAP-AS1 OR8A1 LOC102724323 ENSG00000167774 LIN28B-AS1 MIR3663 APBA1 ENSG00000255342 AC011466.1 SLC25A23 ENSG00000278865 ZDHHC9 COX6CP5 LOC105369147 MIR4258 PLS1 THAP9-AS1 AL138831.2 FOXA3 AC008750.5 PGAP1 FBXO24 SFMBT2 ENSG00000187988 C14orf119
ENSG00000275948 ENSG00000271456 RAB8A ENSG00000238048 CYP2R1 ENSG00000223799 RSPO2 ENSG00000279789 AC127024.4 EXO5 NAXD-AS1 GADD45B AC024361.3 AC112219.2 SNORA7A GALNT18-AS1 PTPN4 BMS1P1 RABEP1 USP22 ENSG00000232736 ENSG00000258304 NRDC MEIG1 ENSG00000272853
AC027514.2 ENSG00000255139 SULT1C3 ENSG00000213236 ENSG00000232722 ENSG00000064489 ARHGAP17 HNRNPC IFNAR2 MTHFSD MAPKAPK3 TUBB8B ZNF543 SGCG TINCR MTRF1LP1 ENSG00000235239 AC007327.2 VN1R80P SLC9A8 ENSG00000271380 ENSG00000260488 FAM168B ENSG00000270343 AP001972.4
GUCY1B1 AL138762.1 RPS3AP32 KRTAP9-4 NUPR2 LINC02537 RN7SKP23 TANC1 PLCB2 RGS4 ENSG00000224614 UNC80 AC106795.2 PHKG2 SIGLEC9 ARL13B NDUFB4 ENSG00000266009 PACSIN2 PLEKHF2 NDUFB10 TBC1D32 RN7SL153P RPL7P30 EIF2AK2
ENSG00000270673 NUDT8 CATIP-AS2 ZNF860 ENSG00000224311 GPAA1 ARHGEF11 SLC7A1 BCL10 KRT23 IL10 SLC37A2 AKR1C3 TMOD2 FITM1 POU3F3 AC139530.1 ZNF264 RDXP1 ENSG00000271353 MBTPS1 CIART SNORD4A CTSG TREML2
ADARB1 SNORA5A ITGA10 ATP5PO AC005746.3 EPAS1 ENSG00000260174 KCTD20 OR52E6 AZIN2 PDHX PPP2R1B ENSG00000267355 PALM2AKAP2-AS1 GOPC SCAMP4 RPL3 CTTNBP2 SRSF6 AC005954.1 FZD6 AC231533.1 COX15 ENSG00000212555 CHTF8
NECTIN2 ENSG00000263809 MIR4466 EIF3K ENSG00000277397 ENSG00000259496 DSP-AS1 RNU6-524P ENSG00000267383 AP005432.2 SPIC ENSG00000267185 TMEM143 ENSG00000236208 MTCO3P23 ABHD15 AC004908.2 PCDHGA11 SLC25A15 AC025031.4 SNORA1 MIEF1 GS1-279B7.1 CYP2E1 CREBZF
GOLT1A SUSD3 LAMB1 KCNK1 UHMK1 RNU6-185P AL137856.1 PLS3 RACGAP1 LINC01951 AC096669.1 RNU6-584P NTHL1 PMPCA LINC02280 STX3 BCAP29 SLC6A15 ZNF574 LIFR AC090519.2 RPL27P12 H4C5 ENSG00000280231 B3GLCT
SFXN1 ENSG00000243423 LINC02262 MIR4694 ENSG00000250515 AC074194.1 TMEM39A ENSG00000214222 SH3PXD2A ENSG00000279491 SNORD69 PYROXD1 ENSG00000213735 LOC124908064 SH3TC2 AP003071.1 LOC100128334 ENSG00000249738 BEST4 BAZ1A ENSG00000280276 ENSG00000269755 RALGAPB DLG3-AS1 MYD88
AC018521.3 VPS35 SCN5A ITGB2 LOC101928188 TNPO3 ENSG00000230530 MIR3918 PTPN23-DT AC025580.3 AC100839.2 SESN1 RNU6-911P CHORDC1 PET117 TLR6 LINC01554 PLOD3 ENSG00000229207 RNY1 C1orf159 AC110048.2 YDJC RBBP7 DNAJC28
AC123912.1 AC005229.4 ENSG00000264488 IFNA17 GGCT RN7SL391P RPS18P7 ACSS1 RGS10 AC087190.2 ENSG00000259859 AL121790.2 SYCE2 TRG-AS1 CXorf38 RABL6 MORC2-AS1 LILRA4 DFFB C17orf100 PTCD3 ENSG00000237786 MKRN2OS CNOT7 AC091685.1
VPS39 GLUD1P2 AC135048.3 SEPTIN7P13 ENSG00000164616 ZSCAN2 ENSG00000149557 ENSG00000250106 TRAC CEBPZOS ENSG00000261332 MIR7843 DIRC3 YKT6 LIMS1 CCDC112 WNT5B ALDH3A2 EXOC3L2 CHL1 AC092119.2 AC092295.1 CFAP418-AS1 MIR6821 TCF4
NAA35 ZNF530 TRPA1 UBE2R2 CCDC183 RNU1-78P VASP ENSG00000270446 CCL16 DHRS11 GJB4 EEF1GP3 ENSG00000260123 CLCN1 MED19 BCCIP SRP72 SEC16A MAP9 CKMT2-AS1 GALNT13 AL592182.1 ILF2P1 AC025430.1 MIR4710
RAB3A MEIKIN ENSG00000248275 LOC105371279 ENSG00000275559 ZNF408 TP53 EIF6 BCR NUP42 ENSG00000243961 AC004771.4 TRIM29 LCOR ENSG00000256906 ENSG00000229220 UPF3B TEX14 ENSG00000253963 ENSG00000213539 AC020978.5 PRR25 DNAAF10 ACAA2 ITPRIPL1
CA8 ENSG00000203761 PRDX6 SLFN13 HCG20 STRBP ENSG00000268364 PKHD1L1 NMRAL1 VIL1 CERS6 ENSG00000120709 RNU7-104P ENSG00000250195 BCORL1 RPL19P2 TRIT1 GVQW3 ESR2 CCT4 SEPTIN7-DT NCF2 ENSG00000271267 SPATA3 ENSG00000259241
STMND1 TPM3 IPO7 DNTTIP1 ENSG00000272657 TESK2 LINC00160 MACO1 CLCN7 MIR640 PSEN1 RN7SL480P ENSG00000267299 NACC2 NAALAD2 ADAM5 ENSG00000250322 SNCAIP-AS3 AC078880.3 LINC02043 FBXL22 ENSG00000262962 OR52B3P MALT1-AS1 ESD
AL133551.1 CTR9 RBIS ENSG00000236062 CYCTP RNU6-1131P ENSG00000267852 AKAP1-DT CPM ZNF226 MYNN ZKSCAN4 ENSG00000280014 NDUFS7 SUGT1P1 CELF2-AS2 ZNF407 MTND5P9 ABI1 FAM194C CIMAP1D ENSG00000261348 ZNF655 SNRNP25 AURKAIP1
PMP22 FKBP1B GEMIN4 WSCD1 ENSG00000218143 ENSG00000275339 AKR1B10 AC019186.1 GALE RWDD2B ENSG00000279679 THOC2 ENSG00000237456 ENSG00000232240 AL592078.1 LGALS9C AL589843.1 HMGN5 MIR107 POLDIP3 TCN1 LOC101929457 AL139412.1 H2ACP1 KLHDC1
SYMPK SRRM2 ENSG00000254621 ACKR1 AC002064.1 ENSG00000280380 ENSG00000270761 ACOT12 AC093484.4 ZBTB34 FASTKD4 DUT OR1J1 Z82217.1 CHRNE KBTBD2 AC093283.1 AP1B1 ENSG00000281100 RBM19 WRN ZNF280D CECR2 ENSG00000196656 TMEM132E
AC108727.1 RNU6-606P ENSG00000237685 AC145285.3 TULP4 MIR3912 AC008735.2 MAPKAPK5-AS1 RSBN1 LINC00334 SLCO4A1-AS1 RNVU1-22 ENSG00000267174 WDR31 ENSG00000279390 EXOC1 PGPEP1 PTH1R LPO ENSG00000282278 LOC105373845 KRT10 SLC25A3P1 AC008737.1 ZNRD2
HTRA2 AK2 NAGPA ENSG00000255568 GALNT4 GNPDA2 DNAJC18 CENPF CRYZL2P AMER1 ENSG00000261080 AP002892.2 OR5AN2P SLC12A1 SULT2A1 ABHD16A ATG9B ENSG00000262304 ABCA6 PRDM16-DT LBHD2 ENSG00000225094 SMIM19 CHD4 ENSG00000268061
AC106875.2 RNU7-94P COL1A1 ZNF503-AS2 SERPINB1 ZNF414 AC133865.1 AL020997.2 LINC02219 AC011726.3 ENSG00000241690 LASP1 ENSG00000272459 ENSG00000196933 AC005606.2 ESS2 MMADHC-DT LRRC28 ENSG00000229226 OSM INPP5K DGCR2 ENSG00000276528 KTI12 NAA10
CD74 ENSG00000227243 ZNF285 NRBP2 TPH2 ENSG00000235944 IER2 ENSG00000250156 IDO1 LEMD1 STOML2 HID1 LINC01944 LINC01117 LEPROTL1 PPP1CA MIR2355 RNU6-483P AC073342.2 ENSG00000223777 AC012358.3 DDR1 SLC16A10 PTGR2 ARL5AP3
RNU1-123P SEMA4D AL049874.3 TRPT1 RB1-DT AC005330.1 RPH3AL-AS1 ENSG00000103472 MIR4535 AC076968.1 ENSG00000249679 TYRP1 RNU6-646P AP003486.1 IQGAP2-AS1 ENSG00000201066 ENSG00000279621 FAM53B TMEM40 USP2-AS1 DISP3 AC067750.1 IQCH-AS1 RPS5 MIR6077
SNCA MPP7 ENSG00000224822 ENSG00000213204 ENSG00000255606 SLC38A6 ENSG00000226472 TBCA CXXC4 TMEM250 SEMA5B GPAM AC051619.6 AC068385.1 AC004672.2 RN7SL817P FCSK ZNF639 ENSG00000249572 SCARF2 GABPB2 PKD1L1 ZNF214 ENSG00000198454 MALL
HSPA8P15 CUX1 DOT1L MIR3115 GMEB1 NME1 MEMO1 TNFRSF17 ENSG00000214223 ENSG00000246323 ENSG00000231071 ENSG00000273046 AS3MT DSCAM-AS1 ENSG00000230604 ENSG00000270136 SNORD86 LOC107984948 ENSG00000255145 PDP2 ENSG00000223791 ADGRG3 AC245014.1 RNF224 ENSG00000231799
SORL1 CLTA IL6ST-DT ENSG00000253623 SWT1 AEBP2 RN7SL784P ZNF207 RNF40 CPSF3 ENSG00000213857 SNRPD1 ENSG00000278643 LRRC37B ZFP64 TTC39B CEP20 AC107892.1 ENSG00000243300 LOC100419859 MIR4270 AC120024.1 AC078795.2 ENSG00000251453 ENPP5
ENSG00000196826 AC013436.1 CDH23-AS1 PCNX4 SH3YL1 SPTB ENSG00000238143 ARHGAP5 RPL26P25 SLC12A3 TMEM92-AS1 GPHN PRR7 HMOX2 ENSG00000237514 LINC00659 CLEC12B BSG LRP1B PIGN GRPEL2 ENSG00000279430 RNA5SP283 SNX24 ELSPBP1
KRT20 AC091053.1 MED9 RNA5SP44 NHSL2 RN7SKP16 ENSG00000269032 LOC124900375 RN7SKP182 ADAM20P1 RNU4-42P NDUFAF8 ENSG00000237716 EMC1 CCL23 TMEM109-DT COL13A1 AC015908.4 MRPL46 DGCR8 ENSG00000230185 AL023803.2 MORC4 ARL2-SNX15 ENSG00000257048
MTND2P8 ENSG00000225510 IMMP2L RNU4-40P LOC124900521 CALML5 P2RY2 ENSG00000255507 MIR5586 RNU6-738P SLC25A11 LOC100287290 G6PD NDUFA6-DT EXOG AMDHD2 ENSG00000279743 ENSG00000223935 VESTAR MTCO3P28 ZBTB20-AS5 TUBB8P1 RPL28 ODF1 AC019193.2
PDE6D LINC00487 ENSG00000185168 AL133346.1 MLPH ENSG00000226965 RACK1P1 SRRT CX3CL1 AC005746.2 LINC02715 NAB1 GRID1-AS2 PGS1 ENSG00000253047 BCL7C INPP1 FAM225B H2BC4 GJA5 LOC124900306 CENPV AC023794.6 ENSG00000279628 TRMT11
ENSG00000260031 OCEL1 CDK2AP1 FGF7 ENSG00000227236 AC004069.1 BRK1 SLC30A5 PIWIL4 LINC-PINT UCN RPL31P33 MAN2A1 ENSG00000230980 AL353614.1 RPSAP16 CCDC134 IPO13 LRRC47 NR4A2 ENSG00000273654 NAP1L4 KLHL6 AC103739.1 LOC100507250
ENSG00000257477 ENSG00000279900 ILF3 PAK2 AC012184.1 ENSG00000224220 ENSG00000225387 LINC01287 CHRM3 MED7 MIR302A AP000866.6 LOC101927269 TANGO6 AQP9 ENSG00000275956 DYNLT3 ENSG00000259192 CDK1 C1orf116 RNA5SP497 RNU6-930P ENSG00000255299 RNASEH1-DT RPS20P20
DLEU2 FAM120A MT-TS2 GMCL2 ENSG00000227248 AC087612.1 GJC2 CD320 PIGBOS1 AC012322.1 AP001496.2 MAPK12 ATP8B4-AS1 ENSG00000178596 LONP1 CYBC1 ENSG00000235010 NDUFV3 NUDT5 AC025465.4 ENSG00000251680 PEPD PHYHIPL AC012178.1 TPST2
PPP1R1C PPFIA2 STYXL1 AC020934.2 ENSG00000225451 AC026353.1 ALDH1A2 LINC01507 ENSG00000253822 SYCP1 AC009242.1 GATA3-AS1 ENSG00000276680 LINC00911 SPATA13 ZBED6 LINC00968 FMO2 ENSG00000226025 CCDC28A-AS1 ALDH3B1 ZNF321P GYPC COL4A2 SMPD4P1
LOC107986453 PLEKHG6 RBBP8 GMPS BCL2L13 TVP23B WRAP73 AL355490.2 PTPRG-AS1 ENSG00000253702 LINC00163 SNAPIN TSPYL4 TMEM191C ENSG00000263731 ENSG00000255951 RIDAP1 OFD1 HLA-DPB1 AC120036.4 PAX4 JHY ENSG00000277447 TMEM183A MIDEAS
ENSG00000236816 CCNDBP1 SH2D2A AQP7B ENSG00000235052 SNORA36B GAREM2 SLC28A2-AS1 ENSG00000229582 HELZ LOC124905270 ENSG00000225803 AC006487.2 VPS28 MCRIP2 C6orf47 TIMM44 RPS6KB2 LINC02845 LOC101928708 C8B SHBG LBR SALL1 ENSG00000238287
INTS9 HOXC4 ZNF573 FMR1-AS1 FOXO4 AGKP2 MAP4K2 TAGLN2 ZNF654 UFSP1 MTCO1P25 ENSG00000259088 HPCA WDR5 OPN5 ENSG00000251431 ATAD3A ZNF84 FAM135A-AS1 RND1 SNCG BRF2 SCARB1 MRE11 LARS1
SHROOM2 AGTRAP ZFX THAP7 IL17B NKPD1 AC009117.2 ZNF891 PDPN MIR548AL KAT5 KLHL7 ENSG00000252839 VARS1 RNU6-466P ENSG00000272692 NDUFV2-AS1 LUZP1 RN7SL430P ENSG00000220139 LINC01704 ENSG00000180389 CES5A TEAD2 ZDBF2
KIF19 ENSG00000278982 RALGDS RO60 PUF60 BPIFB2 MIR760 KHSRP YTHDC1 HSDL2 ARL17B LINC01931 C1D LTBP4 MAGEB10 DDX5 ENSG00000282840 ALOX12P2 LANCL2 AP3S2 GTF2I-AS1 ENSG00000231294 AC017104.1 TTLL7 RNA5SP255
ATP9A MYO1B MOV10L1 RNU6-1318P RTL5 SNORA33 AC137590.2 DUX4L45 SSR2 RN7SKP193 BBOX1 SAMD4B GGT7 PHLDA1-AS1 SHROOM3 MIR8077 AL512625.2 OR13F1 FYTTD1 CHCHD4 SPINDOC THAP10 AC006017.1 RASSF8 LILRB2
UBASH3A IFT43 AC105398.1 LOC105372710 AGAP11 TMED5 EIF4A3 RPL14 RN7SL356P MAPK6-DT MTMR4 SNAPC5 WIF1 NDUFA13 LRRC8E RPSAP20 TIGIT TMEM221 ENSG00000218834 ENSG00000230611 COIL LOC124900493 SH3BGRL2 AC006974.1 AP006287.2
ENSG00000241532 RNU6-1186P ENSG00000223546 CAP2P1 ENSG00000236500 RN7SL442P AC087749.2 ITGAL TRAPPC6A CCL15 AC006058.3 ZNF773 LINC01210 C5orf24 TRBV30 AC107958.3 GPR135 ART3 RUSC1-AS1 TPSP2 AC012065.4 RNU4ATAC16P MSANTD2-AS1 KRCC1 RN7SKP14
VTRNA3-1P NAXE ENSG00000272277 TMEM248P1 HEPHL1 ENSG00000227245 ENSG00000236054 LOC100533848 MGAT5 IRF2-DT SPICE1 MIR1910 ENSG00000280904 ZSCAN29 RAB39B LIN7B TRIO TMEM127 SEL1L2 STK31 FMNL1 ABCB5 RASL10A TMEM105 LINC00863
LOC100130587 MAU2 ENSG00000223458 ENSG00000280277 ENSG00000268067 MAP1B ENSG00000236445 RNU6-982P LINC02900 ENSG00000252438 AC103563.2 CCDC86 SLC44A1 AC073326.1 DHH-AS1 LIN28A ENSG00000279427 ASMER1 ARFRP1 PPA1 KLK13 LOC124900364 APOB ENSG00000279852 ENSG00000276087
DHDH ENSG00000253135 AC114803.1 PSORS1C1 ZNF687-AS1 RBM47 LINC02003 PPFIA1P1 TBC1D8 ALKBH7 GPR63 TDRD12 ELAVL4-AS1 TAS2R9 ENSG00000247317 ENSG00000277782 MTHFD2P7 RNA5SP196 ZDHHC19 LOC100420532 ZNF541 PTPN6 ENSG00000216621 ZNF24 IQCJ
RAG1 NAT10 ENSG00000271474 ENSG00000279781 LOC124900542 DNAJB12 GTF2I AMBP AC093523.1 LARGE1 CTNNB1 CAMLG AL807752.5 LINC02971 ZNF557 AL137230.1 LINC03126 ENSG00000236751 MCPH1 SAMM50 SNORD95 SPRYD3 SYTL1 ENSG00000264564 CDC20
DIO3OS ENSG00000256056 FBXO43 ENSG00000225839 LPAR6 CDHR2 KAZALD1 HSF2 ENSG00000238165 CHSY3 EEF1A1P17 ZBTB26 HAVCR1 ENSG00000280147 SHFL PICSAR DNAL1 LINC02356 MIR4470 EOLA1 LRRFIP2 PITPNA-AS1 AC073964.1 AC007879.2 GPR107
AL450327.1 QRSL1 AP5M1 ENSG00000233047 SPATA6 ENSG00000258893 RN7SL325P EPHA10 AC106798.1 LOC105369736 CFAP70 RNU6-715P RNA5SP114 ENSG00000216781 AL162431.1 TBC1D24 ENSG00000232912 ALCAM WDR35 AC104119.1 ANKHD1 KRABD5 ZDHHC20 AC103591.3 ENY2
MIR6817 AC007406.1 AL136181.1 TSFM DEFB123 FOXRED2 ENSG00000248278 ENSG00000218261 EHBP1L1 ENSG00000261779 SAMD3 CHKB-CPT1B ENSG00000169093 NYAP1 ANKRD1 CR2 TXNDC11 ENSG00000257830 FBLN2 ARMCX6 AC009407.1 OR2AT4 ENSG00000250159 PRKCD ZNF25
MIR3145 SACM1L LINC02150 AL359706.1 RNU6-923P BABAM1 AC010319.5 ENSG00000254855 ZNF426 MIR3128 LTV1 ICMT-DT HNRNPKP1 LINC01143 IGLV2-23 ATP6V1A RASSF8-AS1 ENSG00000258215 ENSG00000197254 ALPK2 SMPDL3B AC103719.1 AL445248.1 SHTN1 ZNF248
RAB7A STAB1 SH3BGR FLJ38576 ENSG00000251360 ZNF142 NUCLEOLIN ENSG00000145979 USP6NL-AS1 ENSG00000265888 HMBS ENSG00000254483 FNDC4 MRPL58 ARHGAP21 ENSG00000214281 ENSG00000281344 ENSG00000279916 LHX1-DT AC135050.1 CCDC74B RSL24D1 BTN3A3 COPG2 ENSG00000279908
ODAD4 PML GRHL3 SIRAL2 UQCC2 ENSG00000231245 NTN4 TLE1-DT REEP6 FOSL1 AC135048.2 CHERP MRPL49 ENSG00000213711 CEP295 GFAP DPH2 AC016526.2 TRABD HOXA-AS3 PKLR TMEM63C PSMD14-DT NDUFAF4 LINC01514
LINC01504 AL354861.3 AC034187.1 PRR14L ENSG00000224948 GPCPD1 UGT2B11 BMP1 RPL9P11 AL138899.1 RNA5SP323 CCDC169-SOHLH2 PRR36 CTSA LINC01498 CRIPT TRIM16L CASZ1 KLK12 GOLGA5 PNISR ENSG00000280265 EP300-AS1 AC114321.1 SLC2A8
ZNF37A TUBGCP5 NME9 MGC27382 MIR5087 ETV6 NEU4 SLC16A9 NDUFA9 ANKFN1 KIAA1755 NMS SNX13 ENSG00000224043 LINC02987 ENSG00000224159 ENSG00000279901 ZDHHC16 AL109914.1 BLZF1 DRC10 RPL17P5 DIAPH3-AS1 ALG3 ENSG00000231381
ENSG00000283299 MTHFR SF3A2P1 ENSG00000234332 RNU6-123P HDAC9 CSMD2 GBA1 VTN MAFG AC138393.3 IWS1 ENSG00000248750 CFL1 SLC6A6 CEP85L LOC105372988 MIS18A COPS4 ENSG00000271680 SLC2A1-DT MSX1 MYRF-AS1 MLF1-DT RNU6-550P
ENSG00000229666 H2BC14 AL135999.3 NSUN2 RNU7-160P CETN2 ADAMTS9-AS2 RNA5SP372 ENSG00000219930 FANCB TMIE SERPINA2 DNAJC5 SDHAF2 SNX10 RIOK3 MZF1 Y_RNA CZIB-DT AC020651.1 ENSG00000225442 ABCG5 ADAMTS16-AS1 PKD2L2 ZFHX2
AP001527.1 SPATA6L CENPA USP9X PIN4 LINC02541 ADCY7 CDRT15P3 AP001412.1 SYNPO2L CTBP1 AC022182.2 LINC02626 SNTA1 ECI2-DT LINC02594 PIGT ENSG00000243981 GPR152 AL592309.2 MGAT3-AS1 DSCAML1 ZPLD1 CMTM3 RNU6-25P
ENSG00000223725 VASH1 CDA UBAP1 IGDCC4 AC079949.2 CCR10 RN7SL63P FOXL1 KCTD5 HBM LOX FLG-AS1 LINC02789 UCHL1-DT PAIP1 MIR6730 AC069234.1 PDLIM1 YIPF5 AC004076.2 ENSG00000268864 MESP2 RPSAP27 EIF2A
ZCCHC8 ENSG00000259375 RNA5SP18 OLAH MIR1207 P2RX6 UPP2-IT1 EEF1A1 CREG1 ENSG00000227417 SLCO4A1 MTCO2P19 DSTNP2 CCDC89 TTC6 AC015660.2 RNU6-1 ENSG00000273571 GLB1L3 ENSG00000201592 FRK MIR1290 APOA2 ENSG00000224961 THBD
CYP2C9 CILP2 Z97653.1 ZNF691-DT TTBK1 P2RX5 ENSG00000280333 ENSG00000236073 PRR5 RPS20 ENSG00000226756 EGLN2 AL596094.1 AGPAT5 ENSG00000240002 FAM133A LOC102723878 AC128687.2 ZNRF3-AS1 ZBTB7A BAP1 RNU7-67P H3-3A RPL21P82 ENSG00000278482
SEC24C WDR62 HLA-DQB1 FBXO45 ENSG00000229715 TMPRSS5 ENSG00000242488 ENSG00000251520 PLEKHA3 ENSG00000178882 LOC100421023 PDXK FBLN1 NDUFAF2 FLNC-AS1 AC005498.1 ENSG00000279697 ENSG00000255838 ST6GALNAC5 ZNF516 ANKMY2 GLE1 SLC9A3-OT1 L3MBTL3 ENSG00000277572
AC007608.2 HMGB1P13 AL138963.1 H2AC9P ENSG00000234206 GSTA1 AC027601.4 ENSG00000270093 TBC1D16 IL2RA AC004594.1 ENSG00000228350 CHCHD5 AC092687.1 HCST NSD2 ENSG00000267325 DLX4 CSDC2 ENSG00000279691 DNAJC25 ENSG00000231207 AC009686.1 MPDU1-AS1 RN7SKP64
ENSG00000224856 P2RX3 ENSG00000232963 LINC02517 NTM-AS3 PREX1 MIR5192 RN7SL66P ENSG00000232167 GYG2 UBE2T GPKOW MTMR9-AS1 MRGBP PPIAP38 ANKS3 MTERF1 MTM1 BX890604.1 PAK1 CNGA3 ENSG00000253445 AL390816.2 ATP6V1E1 ENSG00000238166
NDUFC2 LINC02402 YWHAB CDC42BPB CPE KLHL21 MIR548H3 ENSG00000259815 RPS11P4 ETNK2 AL121985.1 FGFBP3-AS1 RPL6P17 PRR30 ENSG00000266955 LOC100130801 AHRR RPL41 PPAT MIR518E B4GALT2 AL357078.2 PYCR1 AL357314.1 MRPL40
RTN4 LOC105379829 SNORD100 LOC100421527 LINC00664 TRHDE STRIP1 FMO5 RAD51C FOS RPL9P3 KRTAP5-9 RNU6-14P CFAP54 ENSG00000203709 TTC31 RNU1-5P LINC01144 JAKMIP2-AS1 CSNK1G3 HYI ENSG00000261691 ENSG00000237073 AC091814.1 USP48
SLC2A4 AC008883.1 GTF2IP4 TEX261 AC063976.1 ENSG00000272525 ARHGEF16 FAM78A OR10H3 C1orf146 SERPINF1 ODAD2 CCDC107 ENOX2 DHRS4L1 TFF3 STEAP2 ABCC8 TRBC2 CUEDC1 ATXN7L3 RNU6ATAC33P PKD1 CLDND1 PDE7B
ENSG00000260545 ENSG00000272677 RPL7AP79 SAR1A SMC6 SMS PALS1 DDX47 COMMD4 MIR762HG DNAJC9 PXT1 AP003469.3 MGST1 CHAT AC103808.2 TRGV7 DCTN5 SCN1A SERPINB2 FSBP KANSL2 C19orf48P TMEM248 AC004946.2
WDR33 ENSG00000256879 TNPO1 ENSG00000267552 AC006116.5 KLHL18 LOC284788 TMEM161B-DT CAMK2N1 RCCD1 CD44-DT ENSG00000262777 GORASP2 ENSG00000238055 LRRC7 USP33 TRPC4 HMGN1P31 AL513327.1 LOC645482 ENSG00000278986 ENSG00000230026 FANK1 TMEM45A AC105105.4
GYS2 ADGRE5 MIR203A AC017015.2 NAGLU IFTAP RN7SL244P AL162726.1 RNU6-975P NUMA1-AS1 MYOZ3 ATXN7L3B TTPA ENSG00000224584 AC009996.1 AC008655.2 ENSG00000237821 CAPSL-DT PCDHA7 FAM8A1 AC011603.3 CTNNA3 ENSG00000224093 LOC105373418 ADPGK-AS1
ENSG00000249262 RCN1 SNORD14A ESM1 GFRA1 ENSG00000242154 ZNF219 JAKMIP3 MYOM3 NPPA-AS1 UBR7 INTS12 MSANTD2 ENSG00000224887 ENSG00000232406 ZNF75A CD209 EIF3G LOC105373220 H3P29 PTPRE WDR20 ENSG00000241489 NPPC EHMT2
TECPR1 BUD31 PTPN7 LINC01819 ENSG00000251661 ENSG00000279682 RAD51 RBM6 KCNA7 SNORD25 TOE1 TBC1D3P7 INSL6 MAPK14 RNU6-513P AC118553.1 LOC124909425 LBP ENSG00000253552 DIS3L ENSG00000232950 GSDMB ENSG00000276058 ENSG00000280439 ENSG00000280211
AC093833.1 AC026688.2 CARMIL1 RNA5SP297 CXCL14 CGNL1 ENSG00000236658 PPP1R14B EXOC3L4 AL021393.1 CRYZL1 GTF2H3 SNORA41B ENSG00000272381 UQCC6 LIMS2 AL357172.1 RNU5E-10P ZNF850 PYGO2 XPO6 AL035420.3 MCM10 CDKN1A CCDC88C
ENSG00000255400 ADTRP PCGF2 LOC101927259 RPL31P64 AL137078.2 STAU2 CACNA1G-AS1 ENSG00000249876 AC009262.1 DYRK4 STAT4-AS1 LIF-AS1 SRPK2 ENSG00000230284 AC020661.2 RIN3 LOC124901449 CFL1P1 LOC105372253 TNS1 SESN2 AC012442.1 AC005944.1 RREB1
TMEM14A PLA2G15 PDCD5 ZNF658 ENSG00000258813 MFAP1 AC091588.2 SRFBP1 NFS1 CT62 AP1M2 AL807757.1 RLN3 BNIP1 OR7E46P AP000855.1 FTCDNL1 MMD ZNF180 AL133492.1 MZT1 DLG5 CAMKMT CHPT1 TFIP11
KATNB1 ZSWIM8 C10orf120 ADAM15 NPHP1 OR10V3P AC012065.3 CSNK1D RPL26P22 PDCD2 USP44 LARP1 LINC01833 ARHGEF3 WDR49 PTGES3L C2CD2L NT5E SDR9C7 LPAR5 WASHC2C TUBG1 TBC1D15 MGRN1 ERICH6-AS1
ENSG00000213328 APOC2 SLC23A3 AC026803.2 ENSG00000262420 NCSTNP1 ENSG00000225022 ACO2 ENSG00000232228 MIR3682 RNASEK-C17orf49 SNORD19 ENSG00000214141 AC114730.1 PCBP1 ENSG00000259722 RADX CIP2A ADCY1 CDC42SE2 IGSF9 PGDP1 NELFA MIR191 ATG7
NES HMGN2 NCK1-DT FBP2P1 AC010451.2 ENSG00000264860 MIR3185 ENSG00000213089 LINC03099 FUT7 AC032011.1 ENSG00000279660 RPL37P12 AC015911.2 TMEM219 ENSG00000245468 MCPH1-DT TSC2 FSTL4 AL353732.1 ZNF672 API5 METTL15 AC005154.3 ENSG00000259564
AC108449.2 AC007014.1 WDR53 ENSG00000283382 TBL3 AL365295.1 AC034236.3 HARBI1 MIR4638 AC012181.1 MTHFS LOC105372209 KIF9 L3MBTL4 RNU6-181P HES4 TUBG2 MIR548S LOC100129215 PPP2R5C POLR2J2-UPK3BL1 LCAT TRBJ2-4 EPM2AIP1 LPAL2
USP37 GLCCI1 ENSG00000277466 GPR62 SLC26A5 LOC105375484 COA8 NATD1 C1QTNF7-AS1 RTN4R SNORD11B USP51 ENSG00000274798 GALNT2 ENSG00000250600 LINGO1 RAP2B AP005329.3 HS2ST1 ENSG00000262488 ENSG00000259632 SOSTDC1 AC127496.2 LOC124906002 ADGRF1
ENSG00000270321 LOC124906194 MAFTRR AZIN1 ENSG00000250905 ENSG00000225142 SLC35A3 PDE8B C1GALT1 NCF4 RNU1-55P GID8 CDCA2 PLCL2 CTXN2 OR2S2 MORN1 REV1 SHOX2 MIA2 ENSG00000257924 FOSL2 LINC02167 COL25A1-DT KL
MZB1 ENSG00000266155 ZNF785 SNORA84 PCHILR PIGR MOK MLNR RN7SL731P CD36 SNAP25-AS1 AC084864.1 AC024579.1 BRICD5 PRNP SRRM3 MMADHC GOLGA7 EHD4 CXCL8 CHAMP1 AL355336.1 FBXO27 RN7SL337P ENSG00000242531
OR6C71P ENSG00000267359 ATP8B2 FMNL2 PARP2 TBATA ATP6V1G2 ENSG00000264058 AL353801.1 ENSG00000227934 ZFP30 CFAP57 ENSG00000123870 ENSG00000279401 THAP9 ALG1L1P SNAP25 ENSG00000233456 AP003396.3 ENSG00000240751 FXR2 PLOD1 H3C11 KRTAP5-14P PTBP1
ZNF444 SLC39A1 LRAT FLACC1 ADRA2A ENSG00000230092 ENSG00000233664 AC026726.1 ENSG00000213060 ZSWIM3 SLC7A13 KRT14 ZNF805 NME4 HKDC1 PRKG2 GATC LINC01460 LINC02875 AC114730.2 SSX5 RNU4-75P ENSG00000272162 NSD3 RIOK1
SEC1P A1BG ABI3BP KPNB1 PBXIP1 GINS3 ENSG00000283151 LINC00528 ANKRD33B TRIM13 SERP1 ENSG00000237349 TUBB2A CBR3-AS1 ENSG00000267426 CSRP1-AS1 CLIC2 MIR3913-1 AC106799.1 AP005264.1 ZNF467 C12orf76 AMFR ENSG00000260441 ENSG00000234895
ZNF423 ANAPC2 LOC400622 PHLDB3 CU104787.1 ZFP42 LOC105369306 RNU6-758P ENSG00000229782 ENSG00000281655 KDM4A ENSG00000255457 GCSIR MIR618 ULBP1 IPMK NPC1L1 TLCD4-RWDD3 OTUB2 ENSG00000175841 HSPB2 PLAA ENSG00000250938 RAP1B ENSG00000226881
DUS1L SDS CYP4F22 LINC02349 B4GALNT1 AL078587.1 SYDE1 ENSG00000250458 FAM219B GPR21 ENSG00000279662 PAPOLG LOC100129734 LOC105370409 VIRMA TIMM22 RRP7BP ENSG00000281941 AC008906.2 ENSG00000242686 SNORA38 ARID1B LOC101927993 CYP4A43P MTND4LP30
ENSG00000239763 KCNA10 ENSG00000230533 OSBP2 LOC105371083 ENSG00000267014 TBC1D8B ATAD3B DKKL1 SKP2 CHRNG RNA5SP298 ENSG00000246451 ENSG00000256287 RNU6-1197P AGRP HID1-AS1 RAB36 FKBP5 AC010503.2 AP002761.4 CFAP36 PPP1R9B MIR6828 LINC01623
AC005144.1 DR1 H1-0 PHTF2 SF1 RPA1 XRCC6P3 LOC101929305 ENSG00000239293 MIR4777 ENSG00000243280 TRCR1 SSBP4 RPL21P19 LOC105372069 LGI4 ERLEC1 EED CENPL BMP2K BTF3P14 TBK1 ABHD17A MARVELD1 PTGES3
5S_rRNA RPL23AP82 TTC7B-AS2 CRISP1 RNU6-176P LINC03063 AKAP3 AP007216.1 LOC100422528 H4C4 TRMT61A ANKRD12 CCL21 ENSG00000224769 L1CAM ENSG00000251778 BRWD3 TOMM5 AC026369.2 KCNAB1 OTP AC073896.3 PPP1R3F MIR4536-2 ENSG00000237005
ENSG00000226747 AC107079.1 LIME1 MIX23 ENSG00000251299 DCX MAL2 CEP192 RNU6-1299P ENSG00000257986 SNORA27 ENSG00000279996 LAMTOR1 ENSG00000272524 FAM219A ECSCR TM6SF1 ENSG00000280157 ENSG00000258990 ADAMTS15 LINC01929 ENO1-AS1 ENSG00000224727 RBPJL ATP6V1F
TMEM132E-DT SLC12A8 PSMC3 RPS17P12 OR5D3 SENP3 ACTR3B NTPCR SOX17 ENSG00000258981 CAPN13 ENSG00000260909 CPEB3 AP005357.1 ENSG00000248958 MUCL1 CFAP91 RNU6-1073P MAP3K8 SRSF10 SLC25A28 AC006538.1 ZP4 FAM43A AC027031.1
ENSG00000230043 RN7SL845P LINC01116 RNU6-409P ENSG00000251445 ATP5PF PLEKHH1 CIMIP6 GRHL2 RPL36AP49 NCKAP5 CAST ARMC3 PCDH1 OLFM2 SCAT1 LINC01647 P2RX2 LRRC8A RPS26P9 AC011773.2 AC015726.1 RNU6-281P ENSG00000237174 RN7SL4P
LINC02268 BAZ1B AP000356.1 LIPT1 NCMAP AC087521.1 LINC01562 PLBD1 RPS26P31 RAB5A BLOC1S4 SMG6 CPB2-AS1 MED13L ENSG00000270713 AL671710.1 LOC105377043 IRAG1 ATP6V0E1P4 DZANK1 IFT57 RN7SL159P LINC02387 RPS2P45 CLEC12A
ENSG00000243766 HEMK1 SLC6A12 ENSG00000271192 LOC124900562 MRPS12 CCDC136 ENSG00000254273 DEDD2 ENSG00000268711 AL583852.1 AC087501.2 COL25A1 FIBIN AC034102.3 PIK3CD RNA5SP37 DGAT2 SLC2A1 CHEK2 TNFAIP8 UMLILO DOC2A P3H3 ALG10B
DKK2 RN7SL711P LOC100420981 ALDH1L1-AS1 LOC100288683 MADCAM1 A1CF PPARD ENSG00000269139 NTMT1 ENSG00000261147 ENSG00000279809 RASD1 KCND3-AS1 FRMD8 CCDC92B SLC35E3 ENSG00000225880 C10orf55 PCLAF POR ENSG00000278041 STT3A TBX5 AC103952.1
ENSG00000279834 AL355816.2 H3P1 ENSG00000259232 RPS29 RRM2B ENSG00000213058 AFTPH BTF3L4 ZFAND6 DPPA4 AP000265.1 ZFAND1 AL354754.1 CHDH ENSG00000248350 C2CD5 AFG3L1P ENSG00000256982 AC093734.1 ENSG00000248015 MBL1P LAG3 PI4KAP2 SLC25A21
ENSG00000260778 ENSG00000216657 RNVU1-6 HDAC3 AC019254.1 CYP2B6 ENSG00000248926 LRP4 ADGRG1 HSPA12A DLGAP5 ENSG00000229805 ZNF475 AC008915.1 DPM1 TWF1 ENSG00000278055 AC020913.1 MIR604 AC097532.2 TRMT13 GSTA6P GRK6 ALOX15P2 ENSG00000253840
ZNF512 UPF2 AC008440.3 UBE3A ZNF281 ENSG00000213376 AC253536.3 RNU6-1280P EYA3 GLUD2 CAPN9-AS1 AC011518.1 RNU4-48P HYCC2 ENSG00000232786 SIGIRR MIR4652 RPSAP65 MIR101-1 TBX18 DHRS13 AC084824.4 MT-ATP6 INPP5E MED27

Factor: PPARG (peroxisome proliferator activated receptor gamma)
